# abnormal Q wave

Organism: Mus musculus
Source: Mouse Genome Informatics, Mammalian Phenotype annotations of single-gene genotypes

any anomaly in the downward deflection in the ECG occurring after the PR interval that represents depolarization of the interventricular septum

Genes whose perturbation gives this phenotype (1):
- Dll1 (delta like canonical Notch ligand 1): Dll1<tm1Gos>/Dll1<+> PMID:19562077

Further genes annotated to more specific terms (1):
- Dsg2 (desmoglein 2)

Identifier: MP:0010515
Synonyms: abnormal septal Q wave
Parent terms: is a abnormal QRS complex
Child terms with annotated genes: increased Q wave amplitude (1)
